NRP1
Homo sapiens, Harmonizome dataset Pathway Commons Protein-Protein Interactions

neuropilin 1. This gene encodes one of two neuropilins, which contain specific protein domains which allow them to participate in several different types of signaling pathways that control cell migration. Neuropilins contain a large N-terminal extracellular domain, made up of complement-binding, coagulation factor V/VIII, and meprin domains. These proteins also contains a short membrane-spanning domain and a small cytoplasmic domain. Neuropilins bind many ligands and various types of co-receptors; they affect cell survival, migration, and attraction. Some of the ligands and co-receptors bound by neuropilins are vascular endothelial growth factor (VEGF) and semaphorin family members. Several alternatively spliced transcript variants that encode different protein isoforms have been described for this gene. [provided by RefSeq, Oct 2011] (NCBI Entrez Gene Database, 8829)

Link: http://www.ncbi.nlm.nih.gov/gene/8829
Set type: interacting protein
Association: protein-protein associations from low-throughput or high-throughput protein-protein interaction data
Measurement: association by data aggregation

Genes (104):
ARK2N, AUTS2, BCAS2, BCR, BRD2, CCDC59, CCNL1, CCNL2, CDC5L, CDK11A, CDK11B, CDK5, COIL, CRMP1, CSNK2A1, CSNK2A2, CSNK2B, DCAF7, DEK, DPYSL2, DPYSL3, DPYSL4, DPYSL5, EFCAB14, EIF3B,
EIF3J, FBRS, FBRSL1, FES, FGF1, FGF2, FGF4, FGF7, FGFR1, FLNA, FLT1, FYN, GIPC1, GPATCH2, GPC4, GSK3B, GTPBP4, HADHA, HADHB, HAGHL, HGF, HIRIP3, ITGA5, KDR, KMT2A,
L1CAM, LIMK1, NKAP, NKAPD1, NOLC1, NRP2, PAK1, PAK2, PAK3, PCGF3, PCGF5, PDGFB, PGF, PIP4K2A, PIP4K2B, PIP4K2C, PLRG1, PLVAP, PLXNA1, PLXNA2, PNN, PRMT1, PRPF19, PRRC2C, RHOA,
RING1, RNF111, RNF2, RPL27, RRAS, RRP1B, RYBP, SAP18, SAP30BP, SDAD1, SDC2, SEMA3A, SEMA3B, SEMA3C, SEMA3F, SQSTM1, SRRM1, TCOF1, TGFBR1, TGFBR2, TGFBR3, THRAP3, UBC, VEGFA, VEGFB,
WDR5, YAF2, ZC3H18, ZNF687
